Organism: Homo sapiens
Source: Harmonizome dataset BioGPS Cell Line Gene Expression Profiles
Set type: cell line
Association: gene-cell line associations by differential expression of gene across cell lines
Measurement: gene expression by microarray

High expression (415):
HS3ST3A1, ASB7, COPS2, ADGRL3, NR2E1, DRC9, POU3F4, NLGN4X, RPRM, PLEKHS1, LOC100286895, INTS15, SLC39A2, CHST1, PADI2, SOX3, DNM3, TNFAIP2, PDLIM4, TP53BP1, ELOVL6, RAC1, MRM2, DAPK2, SIX5,
ARHGAP11A, NOP10, DBNDD1, MFAP1, EMC7, PGRMC1, PDIA3, EID1, TRIM2, PHTF1, VCP, PMEPA1, MOXD1, FHL3, CCL2, LYPD1, RCAN2, STRA6, KRT81, DIO2, TGM5, TTLL7, PADI3, SLCO5A1, DGKG,
SLCO3A1, DHRS3, HHAT, GABPB1, FGD1, MSL3, ATG4A, AOPEP, NEFL, PIPOX, TJP1, PPP2R2D, AVEN, SMS, KDELR2, DUT, AGPS, SECISBP2L, MSN, NUDT1, PSMD10, CDC42, VLDLR, SSX2IP, SOCS2,
CHST7, PREP, DNAAF5, TUBGCP4, MARK2, PPP1CB, PTN, DPYSL4, IL11, DIRAS3, COL4A6, NT5DC3, NPY1R, NES, KIF25, EPHA3, FAM120C, COL11A1, TGFB3, LIPG, FZR1, ADAM19, LDLRAP1, PLOD1, CHST3,
ENO1, SREBF1, DOCK1, LMO4, MAP3K4, LCMT2, POTEKP, LPCAT4, PKM, ELK1, PIP, PLCE1, PRDX1, NEDD9, BEX1, SLC2A1, ITGB4, HOXD11, EYA4, PADI4, PTGFR, LINC00312, BMPR1B, SSX3, COL21A1,
LILRB4, GFAP, ZNF365, ECE2, SIRPB1, CD1A, ADAMTS6, CNTN1, GPD2, PML, DPYSL3, RPA1, SEMA3A, AIMP2, RRAGA, AGO3, PPIB, EIF3B, VWA1, MICA, UPF3B, ABRAXAS2, TXLNA, S100A2, GPN1,
IQCE, GTF2F2, NONO, BMP1, HEPH, MAGEA3, GNA12, AFG2B, MORF4L2, OR10H1, SEMA6D, CFI, PCDH17, TNFAIP6, TOM1L2, SERPINA5, GPR135, PPP2R2B, ADAM12, CNR1, GPM6A, COL14A1, PRSS12, CXCL14, GPC4,
IL13RA2, CYTH3, RNF216, WDR76, WIPI2, P4HB, ARSJ, PSMB6, FAN1, INF2, IGFBP2, HMGN2, GAD1, NPLOC4, GABPB1-IT1, LGR4, FBXL18, GRIK2, GAS1, CHSY1, ABCB6, MAP7D1, COL4A5, FILIP1L, MAGEA6,
GSTM4, ELF4, ECHS1, PSRC1, STK11, ZNF592, APOOL, OAZ2, TREM2, PPARD, CD58, TKT, MID1, DNAJB1, TRIM45, IKBKG, DYNC1I1, ZNF536, ZBTB7B, STARD8, CA9, SERPINA3, GCNT1, RARB, TENM1,
GAP43, SFRP4, CRADD, MAB21L1, SSX1, HS3ST2, TM2D3, TMEM106B, TNIK, RANGRF, FSCN1, BRCC3, PFN1, PRKAA2, PLAA, RTF1, NUCLEOLIN, CUEDC1, EPHX1, SLC25A14, FABP7, ADCYAP1R1, RDX, ANXA2P2, IDH3A,
CD70, AIFM1, OTOR, UBE2A, MEX3D, EHMT1, MED31, TUBA4A, DHCR24, IRAK1, KCTD12, RNPEP, BNIP3, EIF3J, ELOVL5, TRPS1, NHERF2, TBXAS1, YBX1, ABCD1, KCNE4, UBA1, RER1, DACH1, FKBP14,
SCNN1B, TNFSF4, SAGE1, SFT2D2, VSNL1, ZNF423, THRAP3, CHI3L2, RIPOR2, MGP, KCNJ2, ART1, SLC1A3, CLEC7A, BNC2, PLAU, CRYGD, PDZD7, TMEM62, SHB, CTDNEP1, RPA3, PTPA, SMG9, AGO1,
VAMP7, EGLN1, ATP1A1, PRRG4, ICMT, C1GALT1, FLG, GATM, ENC1, SEC11A, HSPH1, TAGLN2, EFNB2, HMGB3, KCNS1, COL7A1, C1GALT1C1, LDLRAD4, ZNF12, EIF3I, SNRPA1, ACTB, SCG2, CDK16, CBX6,
OR7E14P, ZDHHC4, ARHGEF10L, KIF4A, EIF2AK1, CD44, COXFA4, EFHD2, SNRNP40, PTHLH, HSPB8, USP22, CAST, MAGEA12, ACP6, USB1, TSR2, EGF, VPS9D1, LIMK1, CXCL12, NDRG4, KCNMB4, NRP2, SLC8A1,
ANK1, ERI3, PEG10, DTWD1, COMP, CCR5, HCCS, KLHL36, FN3KRP, SLC35F2, SLN, SYNM, TSPAN9, LRIG1, GPS2, ATP13A2, JAG1, IPO9, INPP5A, GALK2, EFEMP1, LTBP1, SYNPO, ARL4A, COLGALT2,
RNPEPL1, B9D2, IDS, ZFYVE9, GNB1, DTX2, G6PD, NF2, PDGFRA, ZNF606, ARSL, THY1, HPSE, ITGA4, SOX2, CEND1, FOXG1, PDK3, TSPAN14, RASSF4, TNFRSF9, ETNK2, MTAP, PSMA1, TBC1D8B,
NT5DC2, GSTT1, PRCC, BIRC5, AMMECR1, PCLAF, LRRFIP2, HDAC7, AQP2, POPDC3, SLC16A3, ACTG1, PI4KB, RNF115, TMCC1

Low expression (317):
HDAC11, APIP, CBFA2T2, UBE3A, WWP1, H2AC13, ZNF23, RPL9, KIN, MIF, LDHA, OCEL1, FASTKD2, FAF1, CUL2, UFSP2, GTF3C3, NF1, SP1, COQ8A, PRELID3B, LMF2, ERICH1, AHR, MOCS3,
SLC39A9, PDCD4, PHF20, YME1L1, TBL3, ZNF7, RPL26L1, ZNF623, CHMP1B, LRCH3, MDN1, GPALPP1, HERC2, EEF1B2, MTR, SNPH, TEX10, LMAN1, IRF6, TRMT13, TRIM25, ATP5F1C, BACH1, PLA2G5, EBAG9,
ZBTB11, ZNF550, HLA-DMA, HIBCH, NAMPT, H2BC5, ASNSD1, H2BC15, NAB1, LIPT1, PMS1, PLEKHF2, TIMM10B, PRKAA1, ENOSF1, SERTAD2, CNNM1, RPL29, UGGT2, CDKN2C, AGFG1, ZKSCAN4, ZNF117, SMAD2, HPX,
ARHGAP10, RAD51D, CAB39, TSPAN31, ATXN3, KCTD7, APBB3, COG5, PCF11, ZNF79, HBQ1, INA, ZBTB3, ATRAID, SPIB, AUH, TRIM13, H2AC14, POGLUT1, ZNF322P1, PTDSS2, PRPSAP1, RPL37, CDIP1, PEX7,
PLEKHA5, DNAI1, MSMO1, MMP8, ACSF2, DDX28, ADAP2, NETO2, ODAD2, SLC25A16, RPS27A, STAT6, MCM3AP-AS1, POLR1B, PDLIM1, RBM48, MTO1, H3C8, RPS14P3, YIF1A, NEO1, ITGAM, RPS3A, NPTX2, BTD,
DCLRE1C, MXI1, VAPB, HYAL2, CRTAC1, LANCL1, SCN2A, TMEM267, GRN, GTPBP4, GOSR2, RIPK4, CSTF1, PFDN5, H2BC12L, CUX1, SOWAHC, TMEM59L, AGBL5, SYNGR3, UBR5, TSC1, MGA, PNPO, MAPKAPK5-AS1,
SMARCAL1, GTF2E1, COX5B, PABPC3, KRIT1, SUPT3H, COMMD3, NDUFA2, ZNF451, PTCD2, TRAF1, GM2A, HOXD1, H2BC8, RHOD, WDR48, RIOK3, DCAF16, RPL17, TMEM131, PIK3C3, UBA52, MRPS33, ASMTL, RPS16,
MON2, PPIAL4A, AAK1, TRIP12, TAAR2, KHDC1L, CRBN, POLQ, RPL3, PTPN3, CNNM4, ZNF668, KRT34, TBC1D29P, NPC1, OVOL1, AP4M1, EIF3H, MRPS28, PBLD, CFAP410, RPL24, NPTXR, RCN3, GTF2I,
IFNGR1, WDR43, RALGAPB, GRAMD4, ME1, IQCB1, FGFBP1, SLC29A3, GGA2, GSTT2, IDI1, PERP, PTCD3, LRRC15, STAT1, RPS18, GNA15, CLDN3, ATP10A, DUSP22, UTP6, C5, TRAPPC8, FABP5, LRFN3,
SPRY1, TTI1, FMO4, ADK, SLC35A1, HSPA14, ST3GAL5, H2BC12, C6orf120, KIF16B, RPS7, CREG1, BBS7, TGFBR1, ATP5F1A, TASOR2, KIF5B, LMTK1, REV3L, B4GALT4, TMEM39A, SERPINB7, CCDC15, TBL2, DAGLA,
KIR3DL1, PCGF1, ARID4A, DYNLRB1, APOBEC3B, CIDEB, MAPKAPK3, PIKFYVE, STAM, SAYSD1, PHYH, SLC39A6, DMTF1, CCDC70, TMEM140, OAS2, NR2C1, S100A12, CELSR1, NMD3, SLC35E2A, SP2, TMEM260, WNT16, SP100,
CEP43, RPS5, TTC33, MAST3, CD55, STAB1, SCYL3, XIST, LOC100506469, NPC1L1, NDUFS1, TRMT61B, PCSK1N, INTS13, ZNF629, POLR2I, XYLT2, ZBED8, NOP53, LOC81691, LHX6, UBA5, NOC3L, CAPG, PEX1,
RNMT, EXOC3, TTC21B, TOMM70, SIAH1, TMEM168, ABCC5, USP4, ARSB, PEX3, CYBA, DUSP11, PGAP1, RPP38, CDKN1B, ACTL7A, DCHS1

Set: U251
Human glioma cell line. Morphology: glial; Species: human; Tumor: glioma. (BRENDA Tissue and Enzyme Source Ontology, BTO_0002035)
